Phenotype: organism temperature response variant
Species: Caenorhabditis elegans
Database: WormBase phenotype annotations
Description: Animals do not respond to changes in temperature or thermal stress in the same manner as control animals. In C.elegans this is often measured by changes in the expression of stress proteins or changes in life span.
Identifier: WBPhenotype:0000146
Parent terms: is a organism stress response variant
Child terms with annotated genes: thermotolerance increased (31); temperature induced dauer formation variant (8); thermotolerance reduced (54); organism heat response variant (83); hormetic temperature induced life span extension defective (7); temperature influenced life span variant (4); acquired thermotolerance variant (2); cold hypersensitive (6); cold resistant (8); thermosensory behavior variant (45); thermorecovery abnormal (3)

Genes whose perturbation gives this phenotype (24):
- dcr-1 (Death-promoting deoxyribonuclease): (RNAi) WBPaper00040849
- lin-45 (Raf homolog serine/threonine-protein kinase): (allele) WBPaper00049050
- skn-1 (BZIP domain-containing protein;Protein skinhead-1): (RNAi) WBPaper00028487
- fat-7 (Delta(9)-fatty-acid desaturase fat-7): (RNAi) WBPaper00029195
- mek-2 (Dual specificity mitogen-activated protein kinase kinase mek-2): (allele) WBPaper00049050
- cmk-1 (Calcium/calmodulin-dependent protein kinase type 1): (allele) WBPaper00049050
- hacd-1 (3-hydroxyacyl-CoA dehydrogenase): (allele) WBPaper00044247
- hsf-1 (Heat shock transcription factor hsf-1): (allele) WBPaper00050199; (RNAi) WBPaper00042034
- jmjd-3.1 (JmjC domain-containing protein;Lysine-specific demethylase jmjd-3.1): (RNAi) WBPaper00048387
- B0035.20 (ncRNA): (allele) WBPaper00051536
- mttu-1 (putative mitochondrial tRNA-specific 2-thiouridylase 1): (allele) WBPaper00051536
- sur-2 (Mediator of RNA polymerase II transcription subunit 23): (allele) WBPaper00049050
- mdt-15 (Mediator of RNA polymerase II transcription subunit 15): (allele) WBPaper00044247
- srtx-1 (G-protein coupled receptors family 1 profile domain-containing protein): (allele) WBPaper00032070
- daf-19 (RFX-like transcription factor daf-19): (allele) WBPaper00001923
- cept-1 (diacylglycerol cholinephosphotransferase): (allele) WBPaper00044247
- pcyt-1 (Putative choline-phosphate cytidylyltransferase;choline-phosphate cytidylyltransferase): (allele) WBPaper00044247
- nhr-49 (NR LBD domain-containing protein;Nuclear hormone receptor family member nhr-49): (allele) WBPaper00044247
- pkc-2 (Protein kinase C;Protein kinase C-like 2): (allele) WBPaper00041109
- spe-26 (Spermatocyte protein spe-26): (allele) WB:WBVar00087801
- mpk-1 (Mitogen-activated protein kinase mpk-1): (allele) WBPaper00049050
- nhr-27 (Nuclear hormone receptor family member nhr-27): (allele) WBPaper00044247
- rpn-10 (26S proteasome non-ATPase regulatory subunit 4): (allele) WBPaper00049177
- ech-7 (putative enoyl-CoA hydratase, mitochondrial): (allele) WBPaper00044247

Further genes annotated to more specific terms (200):
daf-18 gro-1 frpr-19 Y54G11A.24 pde-2 fbxa-158 eif-2Bdelta lin-52 cng-3 hsp-16.20 B0261.5 tra-3 dhs-4 sumv-2 sdz-28 sip-1 rps-6 aap-1 ttx-2 pptr-1 cul-6 fem-2 egl-18 fat-6 pdp-1
cyp-37A1 hif-1 C09G4.4 mes-2 daf-12 akt-1 acdh-11 osm-9 asps-1 tps-1 tra-1 eak-7 abu-1 daf-41 flp-14 rpl-36 crh-1 dgk-2 lin-11 pals-22 maco-1 arl-3 klp-18 fbxa-75 R13H8.6
trpa-1 hsp-1 rps-15 exoc-7 F41H10.5 mls-2 jnk-1 egl-9 tps-2 ogt-1 tpa-1 gcy-8 rcs-1 affl-2 gcy-23 eat-4 tax-2 ddl-1 rict-1 nuo-6 rpl-9 hsb-1 pkc-1 fat-5 age-1
B0261.6 egl-8 Y54G11A.22 ifg-1 srz-97 trx-2 hsp-16.21 lea-1 C25G6.3 gsp-3 oxy-4 paqr-2 npr-34 lsm-3 ctl-2 alg-2 tax-4 R13H8.3 eat-16 F43D9.8 daf-3 odr-3 glc-3 sir-2.4 pde-1
nlg-1 ttx-7 let-363 isp-1 ddl-2 uba-1 daf-16 npr-1 F19H8.7 pig-1 R13H8.4 mes-6 cku-70 acox-1.1 R13H8.5 T07D3.11 pat-4 gsto-1 gcn-2 exl-1 metl-5 mes-4 daf-2 hsp-6 ola-1
pcm-1 mes-3 gpx-7 kqt-2 mrg-1 pde-5 gst-10 daf-9 cdh-12 ubl-5 icd-1 ttx-3 lnp-1 vab-1 pugs-2 shc-1 daf-5 rsks-1 yap-1 scl-1 hsp-16.41 hsp-90 cat-4 dgk-1 eak-3
ubq-1 impt-1 phb-2 fbxb-22 flp-21 lin-35 daf-22 T07D3.10 cdr-1 atfs-1 natc-1 xbp-1 ceh-14 gsk-3 abu-11 gcy-18 eat-2 lsm-1 pde-3 gck-2 isw-1 dve-1 F56A4.3 haf-1 endu-2
gsp-4 hsp-60 daf-7 C16D2.1 gcy-28 phb-1 cpl-1 sam-4 ttx-1 lys-7 pak-2 jun-1 C30H6.9 rle-1 ife-2 hda-6 egl-4 alg-1 ets-4 K08H10.17 W06D12.8 kcc-3 icd-2 mir-34 rps-15A
